Organism: Bos taurus
Source: Gene Ontology annotations
Aspect: molecular function
Evidence codes: IEA electronic annotation

Genes annotated directly (3):
- NUBPL (NUBP iron-sulfur cluster assembly factor, mitochondrial): enables, IEA
- NUBP1 (NUBP iron-sulfur cluster assembly factor 1, cytosolic): enables, IEA
- NUBP2 (NUBP iron-sulfur cluster assembly factor 2, cytosolic): enables, IEA

GO term: ATP-dependent FeS chaperone activity
Binding to and delivering metal ions to a target protein, driven by ATP hydrolysis.
Identifier: GO:0140663
Synonyms: ATP-dependent FeS carrier activity
Parent terms: is a metallochaperone activity; is a ATP-dependent activity
